Organism: Homo sapiens
Source: Orphanet rare diseases and associated genes

Associated genes (6):
- MITF (melanocyte inducing transcription factor): disease-causing germline mutation(s), PMID:23098757
- SNAI2 (snail family transcriptional repressor 2): disease-causing germline mutation(s), PMID:12444107
- TYR (tyrosinase): modifying germline mutation, PMID:9158138
- SOX10 (SRY-box transcription factor 10): disease-causing germline mutation(s), PMID:21898658 PMID:17999358
- EDNRB (endothelin receptor type B): disease-causing germline mutation(s) (loss of function), PMID:28236341
- KITLG (KIT ligand): disease-causing germline mutation(s), PMID:26522471

Disease: Waardenburg syndrome type 2
An autosomal dominant subtype of Waardenburg syndrome (WS) characterized by varying degrees of deafness and pigmentation anomalies of eyes, hair and skin, but without dystopia canthorum.
Identifier: ORPHA:895
Parent terms: is a Waardenburg syndrome
